Phenotype: Velopharyngeal insufficiency
Species: Homo sapiens
Database: Human Phenotype Ontology gene annotations
Description: Inability of velopharyngeal sphincter to sufficiently separate the nasal cavity from the oral cavity during speech.
Identifier: HP:0000220
Synonyms: Velopharyngeal incompetence
Parent terms: is a Abnormal soft palate morphology

Genes with this phenotype in their diseases (35):
- ARHGAP29 (Rho GTPase activating protein 29): Cleft lip/palate (ORPHA:199306, frequent)
- ARHGEF38 (Rho guanine nucleotide exchange factor 38): Cleft lip/palate (ORPHA:199306, frequent)
- BICRA (BRD4 interacting chromatin remodeling complex associated protein): Coffin-Siris syndrome 12 (OMIM:619325, 1/12)
- BMP4 (bone morphogenetic protein 4): Cleft lip/palate (ORPHA:199306, frequent)
- CDH1 (cadherin 1): Cleft lip/palate (ORPHA:199306, frequent)
- COBLL1 (cordon-bleu WH2 repeat protein like 1): Cleft lip/palate (ORPHA:199306, frequent)
- DGCR2 (DiGeorge syndrome critical region gene 2): velocardiofacial syndrome (OMIM:192430, 38/38)
- DGCR6 (DiGeorge syndrome critical region gene 6): velocardiofacial syndrome (OMIM:192430, 38/38)
- DGCR8 (DGCR8 microprocessor complex subunit): velocardiofacial syndrome (OMIM:192430, 38/38)
- DLG1 (discs large MAGUK scaffold protein 1): Cleft lip/palate (ORPHA:199306, frequent)
- DLX4 (distal-less homeobox 4): Cleft lip/palate (ORPHA:199306, frequent)
- ERI1 (exoribonuclease 1): spondyloepimetaphyseal dysplasia, Guo-Campeau type (OMIM:620663, 1/2)
- ESS2 (ess-2 spliceosome associated protein): velocardiofacial syndrome (OMIM:192430, 38/38)
- GRHL3 (grainyhead like transcription factor 3): Cleft velum (ORPHA:99772, frequent)
- IRF6 (interferon regulatory factor 6): Isolated cleft lip (ORPHA:199302, occasional); Cleft lip/palate (ORPHA:199306, frequent)
- MSX1 (msh homeobox 1): Isolated cleft lip (ORPHA:199302, occasional); Cleft lip/palate (ORPHA:199306, frequent)
- MYMX (myomixer, myoblast fusion factor): Carey-Fineman-Ziter syndrome 2 (OMIM:619941, 1/2)
- NECTIN1 (nectin cell adhesion molecule 1): Isolated cleft lip (ORPHA:199302, occasional); Cleft lip/palate (ORPHA:199306, frequent)
- NEK1 (NIMA related kinase 1): Orofaciodigital syndrome type 2 (ORPHA:2751, occasional)
- PDGFRA (platelet derived growth factor receptor alpha): Cleft lip/palate (ORPHA:199306, frequent)
- RAD21 (RAD21 cohesin complex component): Cornelia de Lange syndrome 4 (OMIM:614701, 1/2)
- RAI1 (retinoic acid induced 1): Smith-Magenis syndrome (OMIM:182290, frequent); Smith-Magenis syndrome (ORPHA:819, frequent)
- RIC1 (RIC1 partner of RAB6A GEF complex): Cleft lip/palate (ORPHA:199306, frequent)
- RLIM (ring finger protein, LIM domain interacting): intellectual disability, X-linked 61 (OMIM:300978)
- SF3B4 (splicing factor 3b subunit 4): Nager acrofacial dysostosis (OMIM:154400, 1/1)
- SIAH1 (siah E3 ubiquitin protein ligase 1): Buratti-Harel syndrome (OMIM:619314, 1/5)
- SMAD4 (SMAD family member 4): Myhre syndrome (OMIM:139210, 3/11)
- TAF11 (TATA-box binding protein associated factor 11): Isolated cleft lip (ORPHA:199302, occasional)
- TBX1 (T-box transcription factor 1): velocardiofacial syndrome (OMIM:192430, 38/38)
- THOC6 (THO complex subunit 6): THOC6-related developmental delay-microcephaly-facial dysmorphism syndrome (ORPHA:363444, occasional); THOC6-related developmental delay-microcephaly-facial dysmorphism syndrome (OMIM:613680, 1/4)
- TP63 (tumor protein p63): Rapp-Hodgkin syndrome (OMIM:129400); Isolated cleft lip (ORPHA:199302, occasional); Cleft lip/palate (ORPHA:199306, frequent)
- TUBB6 (tubulin beta 6 class V): facial palsy, congenital, with ptosis and velopharyngeal dysfunction (OMIM:617732)
- TWIST1 (twist family bHLH transcription factor 1): Sweeney-Cox syndrome (OMIM:617746, 1/2)
- TWIST2 (twist family bHLH transcription factor 2): Barber-Say syndrome (OMIM:209885, 1/12)
- UBB (ubiquitin B): Cleft velum (ORPHA:99772, frequent)
